Organism: Homo sapiens
Source: DisGeNET, curated associations
Class: Disease or Syndrome

Associated genes (16):
- F2 (coagulation factor II, thrombin): score 0.40; CTD; 1 papers
- F5 (coagulation factor V): score 0.40; CTD; 1 papers
- F10 (coagulation factor X): score 0.40; CTD; 1 papers
- GGCX (gamma-glutamyl carboxylase): score 0.32; CTD; 1 papers
- KLKB1 (kallikrein B1): score 0.32; GENOMICS_ENGLAND; 1 papers
- ACVRL1 (activin A receptor like type 1): score 0.31; GENOMICS_ENGLAND; 1 papers
- ENG (endoglin): score 0.31; GENOMICS_ENGLAND; 1 papers
- PTPN11 (protein tyrosine phosphatase non-receptor type 11): score 0.31; GENOMICS_ENGLAND; 1 papers
- VKORC1 (vitamin K epoxide reductase complex subunit 1): score 0.31; CTD; 1 papers
- SERPINC1 (serpin family C member 1): score 0.30; CTD; 1 papers
- COL1A1 (collagen type I alpha 1 chain): score 0.30; GENOMICS_ENGLAND; 1 papers
- COL5A1 (collagen type V alpha 1 chain): score 0.30; GENOMICS_ENGLAND; 1 papers
- COL5A2 (collagen type V alpha 2 chain): score 0.30; GENOMICS_ENGLAND; 1 papers
- GNAQ (G protein subunit alpha q): score 0.30; CTD; 1 papers
- HMOX1 (heme oxygenase 1): score 0.30; CTD; 1 papers
- SMAD4 (SMAD family member 4): score 0.30; GENOMICS_ENGLAND; 0 papers

Disease: Blood Coagulation Disorders
UMLS: C0005779
